GO term: thiamine pyrophosphate binding
Species: Candida parapsilosis CDC317
Database: Gene Ontology annotations
Description: Binding to thiamine pyrophosphate, the diphosphoric ester of thiamine. Acts as a coenzyme of several (de)carboxylases, transketolases, and alpha-oxoacid dehydrogenases.
Identifier: GO:0030976
Synonyms: aneurine pyrophosphate binding; cocarboxylase binding; diphosphothiamin binding; thiamin pyrophosphate binding; TPP binding
Parent terms: is a vitamin binding; is a anion binding; is a cation binding; is a quaternary ammonium group binding; is a heterocyclic compound binding; is a sulfur compound binding
Aspect: molecular function
Evidence codes: IEA electronic annotation

Genes annotated directly: enables, IEA (5):
- ARO10 (phenylpyruvate decarboxylase)
- CPAR2_405780 (alpha-keto acid decarboxylase family protein)
- ILV2 (acetolactate synthase catalytic subunit)
- KGD1 (alpha-ketoglutarate dehydrogenase)
- PDC11 (indolepyruvate decarboxylase 1)
